Organism: Canis lupus familiaris
Source: Gene Ontology annotations
Aspect: biological process
Evidence codes: IBA biological aspect of ancestor; IEA electronic annotation; ISS sequence or structural similarity

Genes annotated directly (5):
- DHX33 (DEAH-box helicase 33): involved in, IBA; IEA
- ERBB2 (erb-b2 receptor tyrosine kinase 2): involved in, ISS
- HEATR1 (HEAT repeat containing 1): involved in, IBA; IEA
- UTP15 (UTP15 small subunit processome component): involved in, IBA; IEA
- WDR75 (WD repeat domain 75): involved in, IEA; IBA

Genes annotated directly: involved in, IEA (5):
- ATF4 (activating transcription factor 4)
- BNC1 (basonuclin zinc finger protein 1)
- EIF2AK3 (eukaryotic translation initiation factor 2 alpha kinase 3)
- RASL11A (RAS like family 11 member A)
- WDR43 (WD repeat domain 43)

Further genes annotated to more specific terms (7):
- MARS1 (methionyl-tRNA synthetase 1)
- NUCLEOLIN (nucleolin multifunctional protein)
- MTOR (mechanistic target of rapamycin kinase)
- NOL11 (nucleolar protein 11)
- PWP1 (PWP1 homolog, endonuclein)
- SMARCB1 (SWI/SNF related, matrix associated, actin dependent regulator of chromatin, subfamily b, member 1)
- IPPK (inositol-pentakisphosphate 2-kinase)

GO term: positive regulation of transcription by RNA polymerase I
Any process that activates or increases the frequency, rate or extent of transcription mediated by RNA polymerase I.
Identifier: GO:0045943
Synonyms: positive regulation of transcription from Pol I promoter; positive regulation of transcription from RNA polymerase I promoter; up regulation of transcription from RNA polymerase I promoter; up-regulation of transcription from RNA polymerase I promoter; upregulation of transcription from RNA polymerase I promoter
Parent terms: is a regulation of transcription by RNA polymerase I; is a positive regulation of DNA-templated transcription
Regulates: positively regulates transcription by RNA polymerase I
Child terms with annotated genes: positive regulation of transcription of nucleolar large rRNA by RNA polymerase I (7)
